Gene list: Spider Veins
Species: Homo sapiens
Database: Enrichr library DisGeNET
Set type: genes associated with a disease
Resource: https://www.disgenet.org

Genes (22):
- ACTA2 (actin alpha 2, smooth muscle)
- ATR (ATR checkpoint kinase)
- BMPR2 (bone morphogenetic protein receptor type 2)
- CCM2 (CCM2 scaffold protein)
- DDB2 (damage specific DNA binding protein 2)
- DPM1 (dolichyl-phosphate mannosyltransferase subunit 1, catalytic)
- ERCC2 (ERCC excision repair 2, TFIIH core complex helicase subunit)
- ERCC6 (ERCC excision repair 6, chromatin remodeling factor)
- GDF2 (growth differentiation factor 2)
- HFE (homeostatic iron regulator)
- MRE11 (MRE11 double strand break repair nuclease)
- POLD1 (DNA polymerase delta 1, catalytic subunit)
- POLH (DNA polymerase eta)
- PORCN (porcupine O-acyltransferase)
- RECQL4 (RecQ like helicase 4)
- RNF213 (ring finger protein 213)
- STING1 (stimulator of interferon response cGAMP interactor 1)
- TALDO1 (transaldolase 1)
- TREX1 (three prime repair exonuclease 1)
- UVSSA (UV stimulated scaffold protein A)
- XPA (XPA, DNA damage recognition and repair factor)
- XPC (XPC complex subunit, DNA damage recognition and repair factor)
